Set: phospholipid homeostasis (GO:0055091)
Species: Drosophila melanogaster
Database: FlyEnrichr library GO Biological Process GeneRIF Predicted zscore
Set type: genes predicted for the term from their co-expression with genes already linked to it

Genes (76):
Top3alpha, Polr2A, pes, cmet, Nup98-96, mib1, dos, sktl, Sara, hyd, Opa1, pds5, woc, mbc, mop, tefu, Rme-8, msps, RhoGEF2, Myo31DF, dl, Kdm2, Sos, rod, Sym,
MTF-1, Atg2, Pi3K92E, kibra, Ge-1, trr, RNaseZ, Chc, gig, cnk, RasGAP1, kto, AGO2, Dcr-1, wge, Als2, l(2)gd1, gammaCOP, Rok, Su(dx), SMC1, bsf, cher, larp, POSH,
Apc, pps, Cyfip, babo, shn, Dp1, Slik, spg, rno, Khc, Spc105R, Map205, Uba1, yata, msk, Madm, Dhc64C, Uggt, Csk, SCAR, AlaRS, Pak3, rictor, Hem, mei-41,
kst
